Organism: Saccharomyces cerevisiae S288C
Source: Saccharomyces Genome Database phenotype annotations

Genes whose perturbation gives this phenotype (1):
- YSP2 (Ysp2p): null, classical genetics, amiodarone treatment induces higher proportion of cells with electrically discontinuous mitochondria PMID:19120030

Phenotype: mitochondrial morphology: abnormal (amiodarone)
Parent terms: is a mitochondrial morphology: abnormal
